microRNA: hsa-miR-148a-5p
Species: Homo sapiens
Database: DIANA-TarBase v9

Targets supported by HITS-CLIP (654):
ABCA1, ABCA12, ABCC1, ABCD4, ABHD13, ABHD18, ABI2, ABL2, ABRAXAS2, ACBD5, ACER3, ACSL5, ACTR2, ADAM10, ADAM22, ADAM9, ADIPOR1, AFG3L2, AGO2, AKAP1, AKAP10, AKAP11, AKAP6, AMOTL1, ANKRD49,
AP4B1, APAF1, APBB2, APEH, ARHGAP29, ARHGAP35, ARHGAP42, ARHGEF7, ARID2, ARL2BP, ARPP19, ASCC3, ASXL1, ASXL2, ATG3, ATRN, B3GALNT2, BACE1, BAZ1A, BCAS3, BCKDK, BMP4, BOD1L1, BRD3, BRD4,
BRIP1, BSDC1, BUB1B, BZW2, C1QTNF3, C1QTNF3-AMACR, C6orf62, CADPS2, CALM2, CAMLG, CAV1, CCDC47, CCDC6, CCNY, CCT4, CDC27, CDC73, CDH20, CDK13, CDK16, CDK5RAP2, CDS1, CDS2, CDYL, CENPQ,
CENPU, CEP135, CEP170, CEP350, CEP72, CETN3, CGGBP1, CHD7, CHD8, CHUK, CHURC1, CHURC1-FNTB, CILK1, CITED2, CKAP5, CKS2, CLIC3, CLIC4, CLIP1, CMTR1, COL1A2, COL4A2, COL6A1, COPS3, COPS7B,
COX11, CPAP, CPE, CPVL, CRCP, CRTC2, CSNK1G2, CTDSPL, CTNNB1, CTPS1, CTR9, CTSB, CTTN, CUL2, CYB5A, CYB5R4, CYP24A1, CYTH3, DBN1, DCAF10, DCAF12, DCAF13, DCAF5, DCUN1D4, DDHD2,
DDI2, DDX19B, DDX42, DEK, DENND10, DENND1A, DENND2C, DENND4A, DENND4C, DENND6A, DEPDC5, DESI2, DGCR2, DHTKD1, DHX9, DIAPH1, DIAPH3, DKK1, DLD, DNAJC1, DNAJC13, DOCK10, DOCK5, DPYSL2, DROSHA,
DUSP11, DYNLL2, ECI1, ECI2, ECT2, EDC3, EDEM1, EEF1A1, EIF2B2, EIF2S3, EIF3H, EIF4EBP2, EIF4G1, ELAVL1, ELK3, ELL2, ELOVL5, ELP2, EMP1, ENSG00000125695, ENSG00000249319, ENSG00000256500, ENSG00000256950, ENSG00000267561, ENSG00000282988,
ENSG00000283761, ENSG00000284461, ENSG00000285130, ENSG00000285404, ENSG00000286239, ENSG00000289720, EP400, EPHA2, EPHX4, ERBIN, ERG28, ERGIC1, ERGIC3, ERP29, ESCO1, ESR1, ETFA, ETNK1, EXOC6, EXT1, EYA4, FAF1, FAF2, FAM13B, FAM171B,
FANCI, FBN1, FBXL5, FBXW7, FERMT2, FGFR1, FIG4, FKBP3, FMC1-LUC7L2, FMNL2, FRK, FRY, FRYL, FSTL1, FYRD1, G6PD, GALNT1, GAPVD1, GARRE1, GBF1, GCA, GDA, GFPT1, GGT1, GIT2,
GLCE, GMPS, GORASP2, GPCPD1, GPD1L, GPR137C, GRAMD2B, GRB10, GRSF1, GSAP, GSN, GZF1, H3-4, H3C1, H3C10, H3C3, H3C4, HADHA, HCCS, HERPUD1, HES1, HIPK3, HIVEP1, HLCS, HLTF,
HMGXB3, HNMT, HNRNPA0, HNRNPA3, HNRNPH2, HOOK3, HS2ST1, HSPA13, HSPA1A, HSPA1B, HSPA4L, HSPA9, IARS1, ICE2, IFT46, INHBB, INPP5A, INPP5F, INTS6L, IQGAP1, IREB2, ISL1, ITCH, ITGB8, ITPR1,
JAK2, JMY, KBTBD6, KBTBD8, KDELR1, KDM3B, KDM4C, KDM7A, KDSR, KIF20B, KLF5, KLF6, KLHL7, KMT5B, KRT7, KTN1, LAMP2, LARP1, LGALS8, LMTK2, LOC128706665, LRBA, LRP6, LRPPRC, LRRC1,
LRRC57, LRRFIP2, LSM14A, LSM14B, LUC7L2, LUC7L3, MAN1A1, MANF, MAP3K7, MAP4K4, MAPK6, MAPKBP1, MARCKS, MARS2, MAST2, MAT2B, MAU2, MBNL1, MCM4, MCM6, MCMBP, MED13L, MEF2A, MEIS2, MELK,
METAP1, METTL5, MFHAS1, MGRN1, MICAL2, MITF, MLLT10, MMS22L, MON2, MPHOSPH9, MRPL9, MRPS10, MRPS27, MSMO1, MTCL2, MTDH, MTHFD1L, MTMR2, MYB, MYBL1, MYCBP2, MYL12A, NAB1, NABP1, NBAS,
NBEAL1, NBR1, NCALD, NCAPG2, NCKAP1, NCOA5, NCOA6, NCOR2, NDUFA10, NEDD4L, NEO1, NIBAN2, NLK, NLN, NLRX1, NOL4, NOTCH2, NR2F6, NR4A2, NREP, NTAQ1, NUP93, NUP98, NXN, NXT2,
OBI1, OCRL, OTUD1, OXSR1, P2RX5-TAX1BP3, P2RY1, P3R3URF-PIK3R3, PACS1, PAIP1, PAXBP1, PDCD5, PDGFRA, PDIA4, PDLIM5, PDS5A, PDZRN3, PEAK1, PFKL, PGAM1, PHKA1, PIAS1, PIGL, PIGX, PIK3R1, PIK3R3,
PIN1, PIP4P1, PITHD1, PKP4, PLAGL1, PLAU, PLPP1, PLS3, PLXNA2, PNPT1, POGLUT3, POGZ, POLG2, POMP, POSTN, PPFIBP2, PPIC, PPIG, PPM1D, PPP1R10, PPP2R5E, PPT2, PPT2-EGFL8, PRDX6, PRKCI,
PRMT9, PRPF4, PRPS1, PRRG1, PRXL2C, PSMA5, PSMC3, PSMC6, PTCD3, PTCH1, PTEN, PTGES3, PTGFRN, PTP4A2, PTPA, PTPN21, PTPN4, PTPRM, PUM2, PURA, PXDN, RAB18, RAB2A, RAB3B, RAB3GAP1,
RAB5A, RAB9A, RABGAP1, RABGEF1, RAD23B, RAI1, RASA2, RASAL2, RBBP6, RBM18, RBMS1, RC3H2, RHOBTB1, RHOV, RIC8A, RICTOR, RIT1, RMND1, RNF103, RNF113A, RNF114, RNF213, RNF8, ROCK2, RPN2,
RPS6KB1, RRAGC, RRM1, RSBN1, RSL1D1, RTN4RL1, RUFY1, RXRB, S100A14, SAE1, SAMM50, SCAF4, SCAF8, SCCPDH, SCG2, SDC2, SEC16A, SEMA3C, SENP6, SERPINE1, SERPINH1, SETD1B, SGMS1, SH3BP4, SH3RF1,
SKIC8, SKIL, SLC25A3, SLC25A46, SLC29A1, SLC2A1, SLC30A6, SLC35A3, SLC38A1, SLC39A6, SLIT2, SLK, SMAD2, SMAD5, SMC4, SMC6, SNCA, SNRNP27, SNX13, SNX25, SOCS6, SORBS1, SORBS2, SORL1, SPAG9,
SPART, SPAST, SPECC1, SPG11, SPOCK2, SPRY2, SPTBN2, SQLE, SRF, SRSF4, STARD3, STC1, STK39, STYX, SUB1, SUDS3, SUFU, SUPT3H, SUSD1, SYCE3, SYTL2, TANC2, TASOR, TAX1BP3, TBC1D1,
TBC1D14, TBX20, TC2N, TCEAL9, TCF3, TCOF1, TDRD7, TEAD1, TENM2, TFAM, TFDP1, TGFB2, THAP7, TIE1, TIMM23B-AGAP6, TINAGL1, TLCD4, TLCD4-RWDD3, TLE1, TLNRD1, TM2D3, TMEM131, TMEM200A, TMEM219, TMEM38B,
TMEM59, TMPO, TMX2-CTNND1, TNKS2, TOP1MT, TP53BP1, TP53INP2, TPGS2, TPST1, TRANK1, TRIM2, TRIO, TRIP12, TRPM7, TSLIG3A, TTC12, TTC17, TTC28, TTC3, TTL, TTN, TUBD1, TUG1, TULP4, TUT7,
TXLNA, TXN2, U2SURP, UBE2V2, UBLCP1, UBQLN1, UBXN2B, UBXN4, UCHL5, UGGT1, UQCC2, URB2, USO1, USP10, USP12, USP14, USP24, USP32, USP34, UTP20, VDAC3, VIM, VIRMA, VPS13A, VPS35L,
VPS39, WASF1, WDFY1, WDHD1, WDR3, WDR70, WRNIP1, WWTR1, XPO4, YAP1, YEATS2, YY1, ZBED1, ZBTB26, ZBTB44, ZBTB46, ZCCHC10, ZCCHC3, ZCWPW1, ZDHHC9, ZFC3H1, ZFHX3, ZFR, ZHX1, ZNF221,
ZNF230, ZNF598, ZNF654, ZWILCH

Targets supported by HITS-CLIP, PAR-CLIP (269):
NPEPPS, GCN1, AP3D1, TOMM70, RNF167, WDR33, ZBTB10, BAZ1B, EIF3M, MCM2, UGP2, ACLY, HSP90AA1, IARS2, CLUH, UBR5, TMEM107, MDC1, EIF3A, ZBTB41, POLR2B, HMGXB4, LMNB1, CDH1, MFN1,
EIF5, BNIP2, TLN1, BAZ2A, WDFY3, SLC38A2, OXA1L, TOP2B, TGIF1, SPPL3, RAB12, SIKE1, KBTBD2, MSL1, PKN2, RBM17, PRDX4, ANXA5, MIDN, GIGYF2, EPS15, PRNP, PRKAR1A, PIEZO1, EXOC5,
GPATCH8, CLPTM1, DDX31, RBM10, FASN, TNPO2, GOLGA4, QSOX1, NR3C1, SNAPC1, DYNLL1, STIP1, TXNRD1, SMG1, ZNF281, CD44, CCDC88A, JADE1, NFIX, LENG8, GOLGB1, MLEC, PPP4R3A, TNRC6B, SPTY2D1,
BAG6, HUWE1, CNOT6, HSP90B1, PPP1CC, PTPRJ, PTBP1, SURF4, NUAK2, KIF5B, ELOA, PSMD9, ZYX, SIRT1, NUP155, BCLAF1, TAX1BP1, P4HB, KMT2A, ARPC4, CACUL1, ERLIN1, TSR1, ZBTB4, CHORDC1,
QSER1, KIF3B, APP, DYNC1H1, RPL18A, ILF3, RBM27, PER2, FDFT1, TOMM20, OGA, MET, LMNA, SPTAN1, RCOR3, CTNND1, HTT, SRRM2, ZNF24, NDFIP1, USP8, CYP1B1, CPEB4, PABPC4, ORMDL3,
KDM3A, CHD6, CCNE2, HIF1A, ATP2B1, SLC7A11, PTPRF, UHMK1, SMG7, FHL1, ANKIB1, WSB2, EML4, ITPK1, UBA1, VPS13D, CLTC, PRRC2C, CHD1, PCBP1, SFPQ, HIC2, SLC6A6, RAD23A, CEP85,
LIMK2, KMT2C, MSH6, DDX39A, NQO1, EPB41L4A, ZMYM1, MAP3K3, CDK1, SEPTIN11, SON, ZC3H13, NUP188, SYNE2, DUSP3, ATXN1, HECTD1, KNTC1, SOX9, HIPK1, PTBP3, CTCF, DHX15, MAP1B, ATP5PF,
DSEL, UBE3A, TNIK, SF3B3, SOCS5, DICER1, CCDC186, PRKDC, NRF1, XPR1, PLS1, ACAP2, GGNBP2, RBM12, ATP6V1A, ARFGEF3, KMT2D, PSMC4, FBXO3, ATL2, MAPRE1, COL12A1, TAF4, OXR1, AP1G1,
CCAR1, LRIG1, RAB22A, PLEC, SF1, ZRANB1, WAC, ERC1, NIPBL, RAE1, CSNK1G1, EIF4G2, NR2F2, NUP153, ACTN4, SET, NAA15, TARDBP, CEMIP2, NFAT5, MANEA, PHTF2, DDX6, COPB2, SBNO1,
SHOC2, ZNF638, HEATR6, ADAR, CHD9, TPR, TRIM3, ARID1A, CNOT1, UBR4, AKAP9, TET3, TFG, HMGCS1, CHMP4C, HEXIM1, STAM, TMTC3, MSI2, PER1, LRRC8B, MYOF, CAD, SRPRA, RAD21,
BLTP1, FRS2, NSUN2, TSC22D2, RPL11, RSF1, MACF1, DYRK1A, DHRS7, DST, SMARCA5, XRCC5, SIX4, RIF1, BCL10, ZNF282, SHMT2, DDX41, TNPO3

Targets supported by HITS-CLIP, PAR-CLIP, TRAP (1):
MYC

Targets supported by PAR-CLIP (1175):
URI1, UBE2G1, PHLDA1, ZC3H14, IGF1R, EIF4A2, NFKBIB, TEX10, LASP1, TNKS, TASOR2, PRR12, FITM2, SNX18, EFHD2, AMD1, SPRED1, NR6A1, CDC42SE1, MCL1, TCF7L2, FLNB, GNL3, ITGA5, ZFY,
PPIA, HCFC2, ARFGAP1, PPP2R5D, DNAJB5, PFDN5, UBN1, ADD3, CCNH, SMARCD2, SMIM3, TOMM7, YARS1, TRIB1, GOSR2, HNRNPUL1, PHF8, AKT1, HAPSTR1, BBC3, TNRC18, LUZP1, GNAS, SIGMAR1, SUPT16H,
FBXO15, RHOF, COG5, KANSL1, PCNX2, PCBP2, MRPS22, ACVR2A, EPOP, POP1, PRDX3, RPL5, PRX, PXN, ZBED6, PPP2R2D, PTK2, ZBTB7A, LRRC47, ATP5F1B, BCCIP, MAT2A, DHX37, PIM3, UBN2,
ILKAP, LACTB, MAIP1, TMEM184B, STK38L, CIC, NFATC4, WEE1, GTPBP4, KLF10, KCTD17, MARCHF8, MAFK, PLAG1, SOS2, HNRNPA1, TAF12, SLC26A2, DOCK1, CYTH1, CLASRP, FAM53C, RYK, PHB1, CANX,
CIRSR, UBE3B, CLU, SAMD8, DALRD3, CHMP2A, MMD, BTBD1, MGA, RWDD1, BRD8, KPNB1, ZNF629, ST14, DDX5, MRPL19, VCP, RRM2B, KLF7, MTOR, SEMA5A, DDX21, CALR, PPM1G, RNF11,
HMGA2, KRAS, GRM5, HDIP1, USP25, ADGRL1, ARNT, LRRC8A, DNAJA2, FARP1, MTMR4, SP1, ADGRG1, CHRM3, CIZ1, RALGAPB, CDC6, ATXN2, CCT7, CBFB, NOC2L, BTBD3, USP42, ASF1A, FBXO33,
FASTKD4, PCNX4, EEF2K, SUCO, PSMC5, LDLR, CSRNP1, MEF2D, GGA3, STARD7, MAD2L1BP, DAZAP2, USP54, TOB2, ECE1, SSU72, SMC3, GSK3B, NFIL3, RRAGA, HELZ2, PELP1, RASSF7, DLGAP4, SENP2,
BRWD3, MTERF2, ALG8, HMGN1, POU2F2, HDLBP, RANBP2, RNASEH2A, MINK1, PLOD1, NUMA1, FEM1B, FAM135A, PUS1, CCDC28B, ATP1A3, TMOD3, EIF2B5, DSP, SPEN, NCOR1, ZNFX1, HDAC3, LATS2, NBEAL2,
NEK9, CRYZL1, PRR14L, RFFL, CALU, FLII, SCYL2, FAM120A, PCNX3, CAND1, CHPF, RANBP1, MYO1D, RABGGTB, KDM5C, DERL2, ZC3H12C, MED11, MACIR, NACC2, EHF, SRSF8, ACP1, IRF3, G3BP2,
ISG20L2, SLC30A9, MEX3C, EZR, S1PR1, RNF40, SAP30BP, ATP5PO, RBBP5, HIPK2, NMD3, FOXK2, GLCCI1, UBE3C, WFS1, SACS, TOR1AIP1, RARS2, RCE1, KLF11, PSTPIP2, RNPEP, S100A10, WIPF2, PLEKHM2,
MT-CO1, GPRC5A, EWSR1, AGO1, ATG4B, DDX3X, ENSG00000260836, RALBP1, GPI, EIF1AD, YTHDF3, NOSIP, DDX39B, CRTAP, SLTM, TPM2, AP1B1, PIWIL1, TBC1D24, VSIG10, PCNP, SEC61A1, PRPF8, LIN54, DDX27,
TICRR, ZNF518B, BIVM-ERCC5, TCF20, GPR65, ABI1, SNX30, AMBRA1, SRFBP1, PMP22, NRP1, MTFR1, TXNDC12, CRNKL1, SREBF2, CCT8, COX6B1, ZFYVE16, PAICS, PISD, EXOSC8, PLD2, ESD, BMI1, TBL3,
GATA3, GAN, DAG1, AHNAK, ZNF592, HPS3, CAVIN1, SERTAD2, MFN2, PPP1R15B, GTF3C5, SF3B2, ATXN2L, AHSA1, RPRD1A, ABCC5, H2AZ2, MTCL1, RPIA, GCC1, SHPRH, NELFB, PHF20L1, ZBTB39, GPN3,
CPNE3, RALGDS, MDM2, SEC61A2, IPO7, TERT, ZXDC, MRRF, ITPRID2, PAX9, SDC4, CHCHD3, MEPCE, BFAR, CDKN1A, PPP1R37, SUCLA2, NALF2, WASHC5, GRINA, SYNCRIP, SMTN, GNPTAB, MVK, BRD2,
RCHY1, ITM2C, SNAPC4, NUDCD1, TARS1, PSME3IP1, FBL, DENND4B, TP53INP1, TMEM201, ARID4B, LCK, PBDC1, ARFGEF1, ALG11, POLG, ZFP36L1, NUDT3, ZBTB11, NRDC, VPS8, POM121C, PSPC1, MPRIP, SETD2,
PHLDA2, PHB2, SCAP, ZNF148, CARS1, CGAS, SREBF1, C5orf24, CSTB, BHLHE22, BLTP3A, AP1M1, USP20, ASAP2, AUTS2, MCM5, PCNA, MT-ND4, OAZ3, PARP1, TGOLN2, CPSF1, GP1BB, EMC1, SUPT4H1,
DEPDC1, SSH1, WASHC4, ESYT1, CDCA7L, UTP25, AHCY, CFDP1, BTG1, ZNF568, PSME1, FAM76B, CELF1, POLR1D, RAB14, HNRNPK, WDR81, IMP3, ATIC, GHITM, DNAJC3, ELOC, INTS1, HNRNPU, ALKBH5,
TCP1, AHDC1, EPN2, CNOT12, YLPM1, NPC1L1, SVIP, SWAP70, DNM2, SH3GL1, HNRNPLL, MESD, KDM1A, BCL2L12, HERC2, USP11, ABCF3, ZNF704, UNC13A, FSD1L, NONO, GJC1, ATXN7L3, SUGT1, FAM241A,
ILK, SLC7A1, MTBP, AMOTL2, PLK3, ELK4, G3BP1, COX5A, TUT4, PEX6, SUPT20H, TUBA1B, TBL1XR1, SYAP1, VKORC1L1, SRRM1, KPNA4, EREG, STAU1, CAPNS1, RRP15, CENPF, C1orf52, ZMAT2, RAB9B,
KDM4A, RPL38, CXADR, OTUD7B, DOP1A, ZFAND3, SPINT2, GLG1, MORF4L2, PPP3CA, LPP, FRAT1, PACSIN2, ZNF644, NECTIN3, DDX20, HOMER2, ACVR2B, WDR45B, CNTROB, MTREX, GTF3C2, PIAS4, PNN, FREM3,
MED10, CBX4, TMX1, TIPARP, FZR1, AFDN, SZT2, MRTFB, RAB11A, ABL1, ATP6V0D1, FAM234A, CAPN2, ATAD2, AGFG1, MGAT1, STC2, NUP205, CAMTA2, NSFL1C, ALDH16A1, LYN, ATF1, VASH2, SPTBN1,
FGFR1OP2, RPRD2, KHSRP, GATAD2A, CSNK2A1, SMIM26, SMG8, TNIP2, CDK6, CCDC117, ARRB2, CDK17, NIN, TPM4, TMEFF2, MYO1C, NFE2L1, GET3, SRRT, ZNF639, RNF38, PSMA7, EPM2AIP1, PICALM, SLC17A5,
MAPT, RPL31, WDR75, TRAM2, FIGNL1, UBE4A, SQSTM1, ITGB1, PIM1, MAPK1IP1L, TMA16, CDCA2, PAIP2, RAB40B, NDRG1, WDR13, SETDB1, GPALPP1, MED13, ESRRA, CLK2, HCFC1, CEP95, IK, BCL2L11,
IRS1, ANP32B, ADIPOR2, NUP42, HEXA, CRKL, SEMA6A, APPL1, ZFAT, LCLAT1, FLNA, PGAP6, IER5L, KTI12, DCUN1D1, RORC, ABHD17C, MCC, RAP1A, NUSAP1, ODC1, RPL19, UBE2S, ZNF451, ACTN1,
IER5, SMC1A, UCK2, ANKRD40, MKI67, ATP5PB, PEG10, DEF6, SNX12, SLC7A5, ARK2N, VTI1B, COPRS, DHX38, MRPS7, SYNRG, PTK7, ZNF12, H1-5, E2F3, LZTS2, ZNF800, TNK2, SAT1, LMNB2,
RRP12, KIFC1, ZKSCAN1, SLC4A1AP, SEC24A, ZFP36L2, PAFAH1B2, FBN3, TPT1, VTI1A, ZNF804A, ANKRD13D, CASC3, RGS2, TRIR, DGKH, OSBPL8, CSNK1D, CHMP1B, SPIRE2, PPM1H, REXO1, ZFHX4, RBM12B, GNAI3,
ELFN1, VPS4A, CCND2, STMN1, GPATCH4, UXT, MKNK2, TMEM38A, LSG1, GRWD1, TRIM8, KDM6A, DCAF7, BCL2L13, CHERP, PRKAA1, SNIP1, STRN3, ENSA, UTP6, MSRB3, RBM26, CETN2, PGD, IKBKB,
GMNN, RASA3, SNAP23, SETX, S100A11, FHIP1B, NCAPH2, CLDND1, PBX3, PSMD13, FOS, ENSG00000258311, ITPR3, TOPBP1, IGF2BP2, GON4L, ZBTB34, PRPF40A, GIPC1, HGS, COL6A2, BCAM, MAST3, RPS23, GINM1,
TULP3, AOC2, MAPKAPK2, MEGF6, CPS1, PABPC1, AKAP12, RSPRY1, NLGN2, AP2B1, NHLRC2, PPIF, KDM4B, RFC1, CASP7, NAA10, LOC128125822, CBX5, SF3B1, CTDSPL2, PSMA2, ZNF713, TET2, ANXA7, CNBP,
JAK1, FRMD8, PNRC2, RAP2B, CDK12, ZNF559, FHIP2A, PITPNA, RNF139, GSPT1, CHD3, VMA12, RAB5B, MYO1B, CCDC177, CRLF3, MAP3K11, PAFAH1B1, JUN, SLC29A2, KIF15, ITPKC, PYM1, YARS2, SESN2,
LDHA, HMCES, MRPL44, RBPJ, DUS1L, BIRC6, GPANK1, TRAPPC4, CBX3, VDAC1, PKP3, KMT2E, BRCA2, CSPP1, PFN2, GPC4, GNB1, SPRTN, TMEM87A, RTN4, INPPL1, FOSL2, TMEM170A, SARAF, PPP6C,
TMTC2, ATP9A, PRAME, MARCHF6, ZNF324B, FAT1, REEP3, OGFOD1, MDN1, EIF3I, KARS1, ITPA, INCENP, MYO9B, FAM204A, KIF20A, UBE2N, F11R, PLK4, PKM, NACA, SLC4A2, CDK2AP1, ZRANB2, BACH1,
IDE, INO80, POT1, GNA11, NUCKS1, CPNE7, TMED7, TBPL1, LETM1, ATOSA, KMT2B, CREBZF, CKAP2L, CKB, PPP4R1, MEX3A, RASD1, COQ10B, HID1, UFL1, TPRA1, NCOA2, SPTLC2, NACC1, MLX,
FOXP2, NISCH, LTN1, RDX, ZFP91, VEZT, EXOC7, UBE2K, MOB3A, BCOR, GTF2E1, H4C3, MFAP1, LY9, KDELR3, TRMT5, THOC7, ZBTB18, UBXN8, NCOA3, ATRAID, RPL28, SENP1, OSMR, SEPTIN9,
BIN1, MAML1, PARD6B, CCDC50, PPL, RND3, ASPH, ADD1, SNRNP70, KBTBD4, HNRNPR, RASSF3, SMARCC1, SUMF2, FOXJ2, MSANTD7, PAPOLA, CASP10, UBE2O, CCDC150, ODF2, GNA13, TSC2, YWHAB, ZER1,
FBXW4, NUDT4, RAP2A, AFF4, NFATC3, CLCN7, HIF1AN, TMED9, RNF141, CASZ1, EEF2, SMPD1, ACO2, TTC27, CDK8, MPP7, LCOR, UBR2, FITM1, TPX2, NAA50, ITIH1, DNMBP, ANP32A, CDC5L,
GSDMB, NSD3, ASCC2, GLOD4, HMBS, APPBP2, RPS6KA5, TFDP2, WIPI2, PAN3, CEBPZ, MBNL3, MKKS, RPL13, NUP58, FCHSD1, CH25H, TXNDC5, AP3M1, SEC24C, MCM8, TAB3, USP38, TAOK1, BCLAF3,
UGCG, ANKHD1-EIF4EBP3, MAPK11, GNAI1, TACC1, SMARCD1, LAMC1, SERBP1, GPHN, ANKRD12, ARMC5, CYRIB, HYOU1, SFN, USP36, WNT3, SGSH, DHCR7, MATR3, SMIM10, MAK16, MGAT4B, ABCF2, POLRMT, PFDN2,
TBC1D20, EFNB2, GABPB1, GNL2, WAPL, ARHGAP5, DFFA, DNAH9, MCM10, RERE, EPRS1, CHMP7, RETSAT, NR1D1, WDR36, TMED10, RUVBL1, RTF1, PHACTR4, REST, WDR76, YWHAE, CCDC86, ORC3, MON1B,
NF1, CHMP4B, KMT5A, KDM2A, SLC35E1, EIF4A3, TTLL12, INF2, HSPA5, ENSG00000204422, TAB2, SNRNP200, COLGALT1, GMPR, ZNF143, CREB3L3, METTL21A, COA7, CREB1, NXF1, DUSP2, OTUD5, FAM20C, NUP62, TUFT1,
KPNA3, MSN, CPD, GRB2, IQGAP2, MRPS26, SLC4A5, TMX2, USP22, POLR2H, RORA, VCPIP1, POLDIP2, RBFOX2, LRIF1, BAMBI, FBRS, CCT3, DSC2, MIOS, ERRFI1, JMJD1C, UBE2I, MAP7, ABCA2,
HAX1, HECW2, RBM48, TMEM70, ARHGDIA, DPY19L4, NUFIP2, TOR1B, PRMT5, ZDHHC5, SERPINB5, PPP1R12A, CALM1, CDC23, IDI1, ALDH1B1, PHLDB2, NTSR1, SUPT5H, HARS1, PUF60, CLNS1A, FOXA1, SETD5, ATP2A2,
TWNK, HIP1R, TLCD5, ANKRD11, OAZ1, ARHGAP1, JAG1, SAMD4B, REL, SAFB, CCNT2, SGK3, TRIP4, WASF2, RGMB, CCDC9, FAM168B, MRPL32, WWC2, CDC123, PDE12, DTD2, UNKL, SMC2, AP2A1,
RTTN, AKAP13, ITGB4, TUT1, DAZAP1, DHCR24, ZNF75D, ILF2, SLC4A4, UBE2W, USP49, NPDC1, ATMIN, SLC45A4, ZNF559-ZNF177, CD59, SEPTIN5, ELAVL2, KAT5, EFCAB14, PPTC7, CTNNA1, NRBP1, R3HDM4, SLC39A7,
RASA1, BCR, TENT4B, LIMA1, PAF1, ZW10, CHP1, PSMD3, KRR1, CHCHD1, TMEM63B, CLP1, MAVS, CDR2, CBLL1, TPD52, MLH3, CERS2, UBE2T, ZNF778, ITPRIP, SCRIB, CELSR3, RPN1, MRFAP1,
JUP, OSER1, DNAJB1, ZNF516, SHPK, PMPCB, PPP1R9B, ISOC2, USP6NL, SUN1, RPL22L1, FAM32A, RPS24, PPIB, ZNF8, ARGLU1, CAB39, PDIA3, CLEC2D, NSD1, ZNF512, RBP7, VARS1, IP6K2, IRF1,
PALLD, SCAF1, CEP85L, U2AF2, PPFIA1, ZFYVE1, SUPT6H, RPL13A, PRRC2B, SAP18, ARPC5L, HSPD1, POLA1, EIF1AX, ATP2C1, CDC25A, ZNF619, HDAC1, SRCAP, CCNG1, PALM2AKAP2, SPINT1, SLCO4A1, RTEL1, RCBTB1
